Organism: Mus musculus
Source: PanglaoDB
Organ: Immune system
Germ layer: Mesoderm

Canonical markers (77):
Cpa3, Bace1, Gpr183, Perp, Itgal, Ms4a3, Lama5, Hgf, Wrn, Plekhg5, E2f8, Htr1b, Fbxo9, Far2, Otub2, Tlr4, Mrgpra6, Ltc4s, Mboat1, Pdk3, Bmp4, Sncaip, Pdzd4, Fads2, Tec,
Slc26a8, Cd69, Nfil3, Hdc, Cd44, Igfbp7, Jazf1, Gabbr1, Ccl3, Prss34, Enpp3, Inf2, Il4, Ms4a2, Itgax, Ccl4, Aqp9, Npl, Cables1, Slc26a3, Cebpa, Ifitm1, Gata2, P2ry1, Fads1,
Rnf39, Il3ra, Itgam, Adora2b, Itgb7, Ccr3, Osbpl5, Nt5c3, Mcpt8, Acss2, Alox8, Grm6, Fcer1a, H2ac6, Cd33, Ccl9, Cdh1, Id1, St6galnac5, Unc93a, Plg, Tulp3, H1f3, Gpc4, L1cam,
Defb40, Dnase2b

Cell type: Basophils
